GO term: positive regulation of AIM2 inflammasome complex assembly
Species: Rattus norvegicus
Database: Gene Ontology annotations
Description: Any process that activates or increases the frequency, rate or extent of AIM2 inflammasome complex assembly.
Identifier: GO:0140973
Parent terms: is a positive regulation of protein-containing complex assembly; is a regulation of AIM2 inflammasome complex assembly; part of positive regulation of inflammasome-mediated signaling pathway
Regulates: positively regulates AIM2 inflammasome complex assembly
Aspect: biological process
Evidence codes: IEA electronic annotation; ISO sequence orthology; ISS sequence or structural similarity

Genes annotated directly (2):
- Gbp2 (guanylate binding protein 2): involved in, ISS; ISO
- Gbp5 (guanylate binding protein 5): involved in, IEA; ISO
